GO term: retinoic acid 4-hydroxylase activity
Species: Macaca mulatta
Database: Gene Ontology annotations
Description: Catalysis of the conversion of retinoic acid to 4-hydroxy-retinoic acid.
Identifier: GO:0008401
Parent terms: is a monooxygenase activity; is a oxidoreductase activity, acting on paired donors, with incorporation or reduction of molecular oxygen
Aspect: molecular function
Evidence codes: IEA electronic annotation

Genes annotated directly: enables, IEA (6):
CYP26A1, CYP26B1, CYP26C1, CYP2W1, CYP3A4, CYP3A43
